# intermediate stratum of Hb

Organism: Mus musculus (genes given as human orthologs)
Source: Harmonizome dataset Allen Brain Atlas Adult Mouse Brain Tissue Gene Expression Profiles
Set type: tissue
Association: gene-tissue associations by differential expression of gene across tissues
Measurement: gene expression by in situ hybridization

High expression (568):
PIP5K1B, GPR151, CHST10, CTNNBIP1, MME, HJV, NRN1, NEK6, PRKCQ, PRKAA2, VRK1, KRT71, FAM181B, MCUB, XKR9, ZPLD1, PCDHA5, OR4C3, NWD2, KLRB1, CEP112, SNX31, LAMC3, TUBGCP5, WFIKKN2,
PKIB, VAV2, GNA13, SLC28A1, CASP2, MAP3K6, BPIFB4, NPR1, DTX3, CENPI, MAU2, SLC39A11, EPHA1, NEK7, TTC27, PCGF5, PRND, SNX29, ROBO1, OPRM1, SPSB3, OR2AG1, GPR179, TMEM87B, NPTX2,
PMVK, SLC51B, NECAB3, CHRNA3, INSL6, CCDC28A, CANX, FAM20A, KLK14, STX5, ZBP1, GABBR2, AMIGO2, RASL11A, LEFTY2, MPI, KCNH8, RSPO3, GBX2, ERP27, NHLH2, LYPD6, LRRC3B, VWA3B, CTNNB1,
PIGB, FHOD3, MAD2L2, CXorf66, ANKRD23, POU5F2, TM4SF20, ZNF18, BTG4, PPP1R11, MYO1H, ZMYM4, GRB14, HOATZ, CNMD, DLC1, FZD7, OR10Q1, SEMA3D, ZBTB41, ULBP1, PPIL6, SNAPC3, GABBR1, PAPSS2,
CR1L, CFAP157, MAOB, SERPINF2, ELFN1, EHMT2, PTPDC1, ALPK1, TAC3, EIF4G2, LRP1B, ZMYM6, CNTN4, DPP7, SLC29A1, GLI3, RAP1B, DIXDC1, CA9, ABHD13, TNFRSF18, TSPAN4, SULF1, ZNF524, LARS2,
HOOK1, KCTD8, RAD50, OR14J1, CCAR1, TMEM150A, COL12A1, AGFG1, NEIL1, MGAT4C, IQUB, GPR153, OFD1, FLRT1, SLC22A16, CCL3L3, PTPN14, POR, APIP, ZSCAN26, TINAGL1, GPBP1, MRPL33, PGGT1B, COL5A3,
PCNX4, ZNF384, TRIM14, NOS2, C4orf50, CBLN4, PUDP, PATZ1, SLC6A14, UBE2E3, PROKR2, DDAH1, GSTM2, PCDHA7, OXR1, NT5C2, LHFPL3, SEPTIN10, FANCL, NCBP3, TTC36, ADAMTS3, MMUT, RNF220, CRB1,
LHFPL2, KISS1R, TMPRSS15, TAF1, GPR4, MAP1B, CBLN2, TNFRSF10A, LAMA5, AXIN2, IL17RE, CAPN13, NTNG1, SCML4, BTNL2, PXYLP1, STAG2, THSD7A, CSRP2, STX3, AMT, GGNBP2, HIGD1C, DNAL1, ACOX1,
JPT2, CPSF1, BRDT, ZNF423, ARID5B, MORN4, GRIK4, SUSD2, SCRN1, OXSR1, ID3, SLFN12L, SPX, SLC35E2B, CSPP1, WDR91, RNF133, GLI2, SUB1, OXNAD1, CLK2, WDFY1, ZDHHC22, ZFAND6, SLC25A42,
GRIN2D, RCSD1, DDX59, ILK, CDHR4, SLITRK6, PDAP1, MITF, GSTO2, CREG1, HRH3, SPEN, METTL8, NUP85, SUCO, SGMS2, PDE12, NR2C2, MGAT4A, MAP10, SLC71A1, INPP5A, MIMS2, HDGFL2, PRKAR2A,
ZNF428, GID4, TEKT1, SCUBE3, SRPX2, SH3BP4, WDR38, NID1, ARL3, CNST, RXFP2, VGLL2, MMP8, FUT7, CDK12, CCT2, RBPMS2, ANO1, GKN2, POU4F1, GASK1A, SCUBE1, GABRA4, WT1, PCDH10,
DCAF12L2, NUP133, GSS, UBAP2, SLC2A13, TARDBP, TTC5, EPG5, TNFAIP2, EXOC3L4, STXBP4, MAOA, ODAD2, ASF1A, IGSF5, FZD5, TBC1D25, SDK2, SHISAL1, SNTB1, EQTN, PRR9, GSC2, CLDN19, SLC6A7,
ASGR2, DNASE1L2, AGL, FGF2, TRAPPC14, SPATA18, CABLES1, KCNJ12, GPATCH8, HPSE2, ALOXE3, PCDHGB7, CHST2, ATP11A, UFL1, C9orf50, PROX1, AKR7A2, PPM1N, MGA, DHX35, ZAP70, RHOT1, ELMO1, REST,
CLPSL2, APCS, GPALPP1, KBTBD12, VANGL1, DALRD3, CHRNB3, ARHGEF40, METTL27, LY6G6C, USP34, CFAP97, NPY2R, GPR160, UAP1L1, OBSCN, RCAN2, WIF1, PYGL, RGCC, SLC25A41, TCF7L2, ALDOB, CFAP141, TBX22,
GDPD5, POPDC1, PRSS36, KLHL34, ATOSB, PLCB2, TTC29, RAB33A, ODAM, IRF2, KPNA2, MMP10, ERO1B, ITM2B, PBK, SAMD11, PBDC1, EXOC1, DNASE1, SLC10A2, ASB10, MRPS28, RAB3B, PCDHGB4, ELF1,
GPR19, DNHD1, NXT1, FAH, TMEM163, ARHGAP9, DUS4L, LOC730159, MORF4L1, DNAI4, RTL6, ECI1, DPEP2, LRRC46, HAUS1, INHBE, CALB2, DARS2, GPR139, INPP4B, ZNF277, NPR2, LRRC55, BTNL9, DCTN4,
H4C16, FHAD1, FGD5, TJAP1, RFLNB, SMIM5, GRIP1, SHOX2, PAXX, GLT6D1, TRAPPC11, PNP, BHLHE23, DNAJB13, PRDX4, SDC3, STK33, IRX2, NLRP9, COX7A2, CCR2, LOC102723899, ZCCHC18, C2CD5, LOC102288414,
ZDHHC18, AGXT2, PHLPP1, AMN1, INMT, FKRP, BCDIN3D, SDAD1, FBXW11, ATF7IP2, DCAKD, MEIOB, UGT3A1, C1QTNF7, TPD52, MMP12, RING1, TMEM176B, MYO3B, FGG, DNAH12, TRAF3IP2, ZCRB1, PMPCA, XPO6,
SHISA9, VSTM2B, LRFN5, ABHD12B, MRGBP, RSPH3, L1CAM, RAMP3, CNEP1R1, RFC1, MED16, ABCC4, TIMP3, RRM2, DYNLRB2, LRTM2, AP2A2, NRIP3, ANKRD52, RDH11, THSD7B, SCGN, PRKCH, SAXO6, GRID2IP,
DDX18, OR6N1, TECTA, KREMEN1, PTCRA, CASTOR2, CPOX, RBM12B, MGST3, LTBP1, SLC10A5, LOC102723903, PCDHB5, HNRNPH3, CARMIL1, CACNB3, ZDHHC17, LY6G5B, GDF11, FOXS1, PHF7, TRMT10C, ENTPD5, HYOU1, INTS3,
CNTNAP3, TTC19, DNAAF3, CLVS2, ATG4B, ZRANB1, ZFX, GTF2F1, DNAJC6, TLN2, PPWD1, PDX1, SIGLEC1, MICOS13, RYBP, CLEC18B, DENND2B, PLCXD2, GREM1, AMTN, CHD8, GRM2, PDE6C, RSPO4, TNC,
FAM217B, BLTP1, IFT46, KCNA4, ANKRD34C, LPAR1, DCAF13, CTDP1, UGT2A2, UBE2B, STYXL2, NECTIN2, SPA17, STOX2, RCN3, JADE3, GRAMD1A, SLC23A3, F2R, UTP14C, RGMA, RAB3C, ATF4, CNN2, LSG1,
CYP46A1, HEXD, ALDH6A1, PTPN4, PPDPF, TMEM35A, PTPN3, LEF1, CHST7, PM20D2, TRIM32, PRKD2, KLHL22, CDK5RAP3, TOX3, RTN1, C1QTNF3, TGFB2

Low expression (596):
OR51D1 DUOXA1 PLXND1 CCKBR SLC16A14 DET1 BUB1 RAB7B HTRA1 RBCK1 TMEM101 LMO2 LGALS2 KCNA10 ETV3 KRT7 TRAPPC2L DEPP1 LSM2 CAVIN2 LSM4 SINHCAF RUNDC1 METRNL CYTH4
TSSC4 SFRP1 MTERF2 PFN4 NFU1 SIRPB1 MAPRE1 MMP11 RAB19 SSTR3 MYPN SLA GALK1 SLC28A2 IAPP INHBC PHACTR1 ADH7 INTS7 SGCD TMEM143 CLIP4 CYSRT1 GOLT1A TMEM52B
DPF2 SLC38A7 PLA2G10 CTF1 SEPTIN1 DEPDC1B CRISPLD2 WDR62 ADCY3 TCAF2 CCN2 MUC6 NAA10 PDIA3 DDAH2 CDH1 PTGIR PROSER1 SLC19A2 RCAN1 SLC32A1 CBY3 SH3BP1 KASH5 LEFTY1
UGP2 CLDN10 GPT RAX CASP14 DCAF17 JAML CENPQ TRIM25 KIF2C RPS6KA6 GPR87 TMEM140 RAB3D RNF185 LCMT1 ABCA1 IGSF3 IGF2BP2 TAS2R14 VAMP8 RRP36 SBNO1 FHL2 AMELY
BRIX1 GZMH GMFB FANCA MFSD6L PHTF1 TFAP2A RPUSD1 YIPF7 RARRES1 CD302 SHISA5 ACTC1 NRAP SPATA19 GIN1 OTUD6B RGS14 CYP4F8 SLC11A2 PIF1 ATG10 ZDHHC13 GAD1 SERPINE1
FHL5 ATP6V0A4 OR5A1 TMEM100 RAB39A COL6A1 ZCCHC8 LAIR1 DNAJB12 GSTM5 TMPRSS11E PAPOLA MELK GPN2 ZKSCAN8 TNNI3K MSRB2 GAD2 EIF4ENIF1 IL17B ADAT1 DLX1 LXN TWF1 SSBP2
SNRPB2 PCDHB14 TMEM218 RFK KRT28 NAT2 NNMT ADRB2 CCDC42 FGF20 CRYGB MEIS2 FFAR4 SCP2 CMTM3 IGF2BP3 CCDC80 ABCC1 CIMAP2 ESRP2 ZC3HC1 KCNV2 DKKL1 SDF2L1 CCNB1
ADAMTSL5 MAPKAP1 NLRP6 ZNF202 SNRNP27 SPDL1 NQO2 SLC26A8 WDR18 NFIA PPM1J PRELID3A NCK1 DHRS7C TMEM14C GSTA3 ZG16 BID ATP6V1B1 APOA4 OSBPL6 ETAA1 NR1I3 HTR3B CSNK2B
HAPSTR1 COL23A1 CCN5 PLA2G4A SBSN SLC45A3 TMC5 TRDMT1 FOXD3 AGTR1 GNAZ SGO1 PXN NAA60 SLC9A5 TMC2 CCS CNDP2 MTMR9 ERBB2 OVCH2 SCN11A GALNT11 DLX2 SLC31A2
BCL7B LENEP TMEM39B ELMOD1 STAT5B UGT2B10 HNF1B ALOX12B LCN8 P2RX3 OTULINL HSPA14 AP4B1 POFUT1 ANKLE2 TRAPPC1 CYB561A3 LRRC8E PAH DSE SATB2 ERCC3 ARMH3 RNF40 AMER1
BIK PXK LAMP5 FAM149B1 KAT2B THTPA TSSK1B QTMAN CCKAR EFNA3 BEST2 ATP2A3 TAS2R10 MCRIP2 SOFU1 ACBD6 ART4 SIX1 STC1 ITPRIP CREB3L3 NFYB CMKLR1 FAM168B SOST
EVA1C IFNG SLC4A10 PDE11A WASHC1 PLLP GALNT4 ZBTB39 ADA DLX5 NEK2 TRIB2 LAS1L PPP2CA TIRAP BCAS2 TXK CAMK2G SLC30A4 SFTPA1 MYRF MTF1 CD8A MPZL2 SERINC4
DEXI BRAT1 MPO PPP1R14D RYK HAS2 NT5C1B SSMEM1 UBL5 PCDHB2 HEMK2 ACKR4 SIRT5 RHCG PRSS56 STBD1 SLC16A4 TMEM267 TRDN HDDC2 GOLGA4 THRSP LGALS4 TBPL1 S100A9
CEP162 SLC34A2 LACTB MRPS12 ATP6V1D BTN1A1 TMA16 LLPH CD4 ZFAT TAOK3 GBA1 RELB MDFIC APLF HES6 P3H1 CLU USP43 KCNH3 SKIDA1 GRHPR GNB5 SYAP1 MZT2A
F7 CDC42EP1 MET SLC16A8 UNC13C ATP12A CSTPP1 CALN1 NUMA1 GPR88 EIF3B BAX TNFRSF12A SERTAD1 CPA2 TRH PDZK1IP1 ARC CHAD RNF167 NUP210L TMEM125 ARHGAP25 SLCO5A1 CLEC12B
YRDC DVL2 MFAP2 SGCA SELE SLCO4A1 TNFAIP3 IGF2BP1 TMT1A FAM162A AP1G2 INPP5D ANKRD49 MIA2 CRLS1 LRRC26 CCL22 TAX1BP1 TSLIG3A DIABLO CTSE MPPE1 MRPS35 SLITRK5 GTF2F2
ZCWPW2 FAM76B C1orf56 TXNL4A ZNHIT1 PDCD11 MAT1A CSRNP2 EPS15L1 CHD1 ACTRT2 CCDC70 MYOM2 NUDT21 TBL3 NFIL3 NELFE RUSC1 UBA1 ASGR1 EEFSEC ADAM33 ZNF691 ESS2 SPC24
ZNF580 KATNBL1 FOXP3 ZNF420 DAPK2 ADCY2 CPA1 HMOX1 CBX3 AKT2 BTG3 ANO9 VARS2 BBLN VPS41 CNTNAP1 RABEP2 PRSS23 RNASE4 SHISAL2B SLC17A5 PTGIS SARDH DDX4 MMP19
CYP20A1 NLRP10 POLR3A PEX5 TFEC TTC23 MEX3A ENTPD6 DEF6 DCAF10 FIMP1 MIEN1 PIPOX MUC13 CCDC14 C1QBP TESMIN STX19 ANTXR1 GPR174 SH3BP5 XK PFKFB2 RPS19 FAT1
DCTD PDGFB CYTL1 NIBAN1 NME8 GPHN GPX6 FBXO5 SLC9A3 PI15 FOSL2 TOPBP1 TRNAU1AP MOCOS TMPRSS11D CDKN2D GADD45B STAB2 CPLX4 CEP57L1 ADGRL2 SMS CYP1A2 APLNR ARF4
TRIM2 LRRTM3 YBX2 DIPK2A ZNF426 SYTL5 MTRES1 NASP SIRT3 KCNC4 ZNF24 ISG20L2 MS4A5 EVC2 PPP1R7 PTPN22 ABCA8 MRPS6 MED31 SOAT2 SMARCC1 P2RY12 ACKR1 TOR4A HAO1
NFKBIB RBM46 TMEM120A GPAM SHROOM2 SLC35B2 CCDC106 FGFR1OP2 BOLL STIM1 PKIG ADGRG6 RPTN NFKBIZ MCM3AP ARFRP1 ANGPTL1 POLI C8orf33 SRGAP3 SOCS5 GJD4 CHD9 PP2D1 TGM1
LMAN2 CCL19 GDF7 EIF6 RBBP8 TUFT1 BLM CRTAP GUK1 NDUFA8 SERPINA3 VIL1 KIT ATP1A1 KLHL31 NOAZFP SSTR5 FBXO2 TMEM213 STYXL1 GBP4 EFL1 FGF9 GRIPAP1 C12orf43
SPRED3 EXO5 TMEM9B RETN KCNV1 FARS2 EPC2 UBE2G2 GCNT3 KAZALD1 TMEM147 KCNMB3 TIMM50 HLCS SLC35B3 TMEM97 ZMAT5 SLC10A7 PRR14L PAN3 KIFC1
